# mRNA N1-methyladenosine dioxygenase activity

Organism: Gallus gallus
Source: Gene Ontology annotations
Aspect: molecular function
Evidence codes: IEA electronic annotation

Catalysis of the oxidative demethylation of N1-methyladenosine RNA, with concomitant decarboxylation of 2-oxoglutarate and releases oxidized methyl group on N1-methyladenosine as formaldehyde.

Genes annotated directly (1):
- ALKBH3 (alkB homolog 3, alpha-ketoglutaratedependent dioxygenase): enables, IEA

Identifier: GO:1990930
Parent terms: is a oxidative RNA demethylase activity
